Gene set: PMC7772531-mmc1.xlsx-DOWN ACBRI371 CPT-Glutamatergic Synapse
Species: Homo sapiens
Database: Enrichr library Rummagene signatures
Study: PMC7772531
Set type: gene sets mined from supplementary tables of open-access papers
Resource: https://rummagene.com/

Labelled down (22):
GRIK1, GRM7, GRIA2, GRIA4, SLC17A7, ADCY1, GRIA3, GRIA1, PRKCB, GRIN2A, GRM5, KCNJ3, CACNA1D, GRIN1, GRM3, PLCB4, SHANK1, SHANK2, GRIN2B, DLGAP1, PLCB1, SLC1A2
